Organism: Homo sapiens
Source: Enrichr library PFOCR Pathways 2023
Set type: genes read from a pathway figure of a published paper
Resource: https://pfocr.wikipathways.org/

Genes (70):
FOS, GM13304, FASLG, CNTFR, INHBE, CCL25, SF1, IL26, MOS, TPO, CCL21A, IL23R, GM10591, CXCL1, XCL2, CCL21, LTBR, PDGFD, KDR, GH2, IL2RA, GCK, ATF2, LTA, FLT3LG,
INHBA, CD14, MPL, IL24, MAX, TRAF2, JUN, LEP, ELK1, IL18, AMH, IL19, IL22, IL22B, IL21, CCR2, TRAF6, DAXX, CXCL3, CCL21B, EDA, EGF, POR, CCL21D, GRB2,
MPI, TNF, FAS, CXCR3, INHBB, LIF, CCR1, LTB, CCR7, CXCL2, OSM, GHR, BMP2, LIFR, EDAR, TAB2, BDNF, CCR4, PRL, FLNA

Set: PMC6386537 F3
Study: PMC6386537
